positive regulation of gene expression, epigenetic
Xenopus tropicalis, Gene Ontology annotations

An epigenetic process that increases gene expression at specific genomic regions through chromatin remodeling either by modifying higher order chromatin fiber structure, nucleosomal histones, or the cytosine DNA demethylation.

Identifier: GO:0141137
Synonyms: activation of gene expression, epigenetic; up regulation of gene expression, epigenetic; up-regulation of gene expression, epigenetic; upregulation of gene expression, epigenetic
Parent terms: is a positive regulation of gene expression; is a epigenetic regulation of gene expression
Child terms with annotated genes: transcription initiation-coupled chromatin remodeling (6)
Aspect: biological process
Evidence codes: IEA electronic annotation

Genes annotated directly (1):
- alkbh1 (alkB homolog 1, histone H2A dioxygenase): acts upstream of or within, IEA

Further genes annotated to more specific terms (6):
atad2, atad2b, fam47e, kat7, tet3, wdr5
